# piRNA transcription

Organism: Bos taurus
Source: Gene Ontology annotations
Aspect: biological process
Evidence codes: IEA electronic annotation

The cellular synthesis of Piwi-interacting RNA piRNAs, a class of 24- to 30-nucleotide RNA derived from repeat or complex DNA sequence elements and processed by a Dicer-independent mechanism.

Genes annotated directly (1):
- BTBD18 (BTB domain containing 18): involved in, IEA

Identifier: GO:0140541
Synonyms: Piwi-associated RNA transcription; PIWI-interacting RNA transcription
Parent terms: is a DNA-templated transcription
